# null

Organism: Homo sapiens
Source: Harmonizome dataset GeneRIF Biological Term Annotations
Set type: biological term
Association: gene-biological term associations from literature-supported statements describing functions of genes
Measurement: association by literature curation

Genes (202):
ABCA1, ABCA4, ABCB11, ABCB6, ABCG2, ABHD12, ACOX1, ADAMTSL4, ADCYAP1R1, ADD1, ADH1C, AHRR, ALDH2, ALOX15, AMELY, APOA5, APOC3, APOL1, AQP1, ARL6, ATM, BACE1, BBS4, BEST1, BSCL2,
C4A, C4B, CA8, CAMK2A, CD247, CD3D, CD3G, CD44, CD8A, CDH23, CDKN2A, CEACAM1, CERKL, CFH, CFTR, CHIT1, CNTF, COL1A1, COL5A3, CRB1, CRP, CRTAP, CTNS, CYBB, CYP1A1,
CYP1B1, CYP21A2, CYP26B1, CYP2A6, CYP2C19, CYP2C9, CYP2D6, CYP2E1, CYP3A5, DCLRE1C, DHFR, DLK1, DLL3, DNASE1L3, DRD4, DYSF, EGFR, EPHA1, EPHX1, ERCC2, ERCC6, EXT1, F8, FAM161A, FBXW7,
FECH, FERMT1, FEV, FGA, FGB, FGG, FLG, FXN, GHRHR, GLRA1, GLTP, GNAI1, GNAS, GNB3, GP1BA, GRN, GSTA1, GSTA4, GSTM1, GSTM2, GSTP1, GSTT1, HAND2, HDAC6, HGD,
HIF1A, HLA-A, HLA-B, HLA-C, HLA-DRB1, HLA-G, HPD, HSD3B1, HYAL3, ICAM1, IFNL3, IGFALS, IL1B, IL1RN, JUNB, KCNV2, KEL, KIR2DS2, KIR2DS4, KLF3, KLK3, KRT14, KRT5, LDLR, LEP,
LEPR, LGALS3, LIPA, LPA, LRRFIP1, LTBP2, MAN1A1, MAN1B1, MAN1C1, MAPT, MDM2, MECP2, MET, MFRP, MICA, MICB, MNDA, MPZ, MSRB3, MYH2, MYO7A, MYOD1, NAT1, NAT2, NEWENTRY,
NF1, NQO1, NR0B1, NTF3, OGG1, P2RX7, P3H1, PAH, PKP1, PLA2G7, POLI, PON1, POU3F4, PRG4, PRPH2, PTEN, PUS1, RCHY1, RDH5, RELA, RTN4, RYR1, SENP2, SERPINA1, SERPING1,
SIGLEC14, SLC14A1, SLC25A4, SPAST, SPINK5, SPRN, SULT1A1, TBX6, TENM3, TFAP2A, THPO, TMEM8B, TP53, TPT1, TRA, TRD, TRG, TTC8, UGT2B17, VDR, VHL, VWF, WNT7A, XRCC1, ZAP70,
ZC3H14, ZMPSTE24
